ARAP2 (Homo sapiens): relations recorded in curated interaction databases

ARAP2 interacts with APPL2 (IntAct) [PMID 24879834]; ARF6 (BioGRID) [PMID 34079125]; ARHGAP24 (BioGRID) [PMID 32203420]; ARHGEF11 (BioGRID) [PMID 26344197]; ARL4C (BioGRID) [PMID 35844135]; BMI1 (IntAct) [PMID 34316702]; C11orf52 (BioGRID) [PMID 34079125]; CDC42 (BioGRID) [PMID 32203420]; FYN (IntAct) [PMID 31413325]; GJA1 (BioGRID) [PMID 34079125]; HRAS (BioGRID) [PMID 30639242]; INPPL1 (IntAct/BioGRID) [PMID 32203420]; KIF14 (BioGRID) [PMID 31586073]; KRAS (BioGRID) [PMID 34079125]; KRT17 (IntAct/BioGRID) [PMID 30021884]; LCK (BioGRID) [PMID 34079125]; LIN7C (IntAct/BioGRID) [PMID 32203420]; LYN (BioGRID) [PMID 34079125]; OCLN (BioGRID) [PMID 34079125]; RAC1 (BioGRID) [PMID 31871319, 32203420]; RAC3 (BioGRID) [PMID 31871319]; RHOA (BioGRID) [PMID 32203420]; SFN (IntAct/BioGRID) [PMID 36931259]; VIRMA (BioGRID) [PMID 29507755]; YWHAB (IntAct/BioGRID) [PMID 36931259].
ARAP2 interacts with YWHAE (IntAct/BioGRID) [PMID 36931259]; YWHAG (IntAct/BioGRID) [PMID 36931259]; YWHAH (IntAct/BioGRID) [PMID 36931259]; YWHAQ (IntAct/BioGRID) [PMID 36931259]; YWHAZ (IntAct/BioGRID) [PMID 36931259]; ZMYND8 (BioGRID) [PMID 31753913].